LXR-mediated signaling
Rattus norvegicus, Reactome, Enrichment Map gene sets

Identifier: 10186953
Note: members projected from human orthologs

Genes (12):
Abca1 Ep300 Gps2 Hdac3 Ncoa1 Ncor2 Nr1h2 Nr1h3 Rxra Rxrb Tbl1x Tbl1xr1
